Organism: Bos taurus
Source: Gene Ontology annotations
Aspect: biological process
Further genes annotated only to more specific terms: 325
Evidence codes: IBA biological aspect of ancestor; IC inferred by curator; IEA electronic annotation; ISA sequence alignment

Genes annotated directly (3):
- ADAMTS2 (ADAM metallopeptidase with thrombospondin type 1 motif 2): involved in, IC PMID:11408482
- FKBP1A (FKBP prolyl isomerase 1A): involved in, ISA PMID:11341768
- LTBP2 (latent transforming growth factor beta binding protein 2): involved in, IBA

Genes annotated directly: involved in, IEA (6):
BASP1, RAD51C, RAD51B, F6QK68, COL5A1, XRCC2

GO term: supramolecular fiber organization
A process that is carried out at the cellular level which results in the assembly, arrangement of constituent parts, or disassembly of a supramolecular fiber, a polymer consisting of an indefinite number of protein or protein complex subunits that have polymerised to form a fiber-shaped structure.
Identifier: GO:0097435
Parent terms: is a cellular component organization
Child terms with annotated genes: actin filament organization (164); microtubule depolymerization (13); myofibril assembly (35); myosin filament organization (1); cytoplasmic microtubule organization (34); intermediate filament organization (61); microtubule polymerization (21); elastic fiber assembly (6); microfibril assembly (1); fibronectin fibril organization (1); amyloid fibril formation (9)
